Disease: nonpapillary renal cell carcinoma
Species: Saccharomyces cerevisiae S288C
Database: Alliance of Genome Resources disease annotations
Description: A hereditary renal cell carcinoma that has material basis in a loss of 3p13-pter sequences.
Identifier: DOID:0050387
Parent terms: is a hereditary renal cell carcinoma
Evidence codes: IEA electronic annotation

Associated genes (1):
- LST7 (Lst7p): implicated via orthology, IEA based on Flcn (Mmu)
